Organism: Mus musculus
Source: miEAA, miRTarBase mature

microRNAs (12):
- mmu-miR-129-5p
- mmu-miR-134-5p
- mmu-miR-344d-3p
- mmu-miR-344e-3p
- mmu-miR-410-3p
- mmu-miR-466d-5p
- mmu-miR-466i-5p
- mmu-miR-466k
- mmu-miR-466l-5p
- mmu-miR-467b-5p
- mmu-miR-467e-5p
- mmu-miR-467h

microRNA set: Runx1t1
